# PMC3669416-pone.0064838.s001.xls-mHTT-HOXD3 HOXD3

Organism: Homo sapiens
Source: Enrichr library Rummagene transcription factors
Set type: gene sets mined from supplementary tables of open-access papers
Resource: https://rummagene.com/

Genes (126):
- EEF1A1P5 (eukaryotic translation elongation factor 1 alpha 1 pseudogene 5)
- AKT1 (AKT serine/threonine kinase 1)
- CDK9 (cyclin dependent kinase 9)
- NOP2 (NOP2 nucleolar protein)
- PSMA3 (proteasome 20S subunit alpha 3)
- ASF1A (anti-silencing function 1A histone chaperone)
- TERF2 (telomeric repeat binding factor 2)
- TAF9 (TATA-box binding protein associated factor 9)
- PRMT5 (protein arginine methyltransferase 5)
- ERH (ERH mRNA splicing and mitosis factor)
- GADD45G (growth arrest and DNA damage inducible gamma)
- MDM2 (MDM2 proto-oncogene)
- BRCA1 (BRCA1 DNA repair associated)
- EIF2S2 (eukaryotic translation initiation factor 2 subunit beta)
- MAP3K8 (mitogen-activated protein kinase kinase kinase 8)
- STAU1 (staufen double-stranded RNA binding protein 1)
- SMAD4 (SMAD family member 4)
- CD40 (CD40 molecule)
- FOXO4 (forkhead box O4)
- CREBBP (CREB binding lysine acetyltransferase)
- PTOV1 (PTOV1 extended AT-hook containing adaptor protein)
- ORC2 (origin recognition complex subunit 2)
- EXOSC5 (exosome component 5)
- RUVBL1 (RuvB like AAA ATPase 1)
- BRD8 (bromodomain containing 8)
- SUMO1 (small ubiquitin like modifier 1)
- HTRA2 (HtrA serine peptidase 2)
- AHR (aryl hydrocarbon receptor)
- HIPK2 (homeodomain interacting protein kinase 2)
- MATR3 (matrin 3)
- SYN1 (synapsin I)
- SCLT1 (sodium channel and clathrin linker 1)
- MED21 (mediator complex subunit 21)
- RPS3 (ribosomal protein S3)
- HDAC3 (histone deacetylase 3)
- DDX17 (DEAD-box helicase 17)
- TP53 (tumor protein p53)
- RBPJ (recombination signal binding protein for immunoglobulin kappa J region)
- DNAJA1 (DnaJ heat shock protein family (Hsp40) member A1)
- LMO2 (LIM domain only 2)
- PSMC5 (proteasome 26S subunit, ATPase 5)
- NIPSNAP3B (nipsnap homolog 3B)
- MTA2 (metastasis associated 1 family member 2)
- CARM1 (coactivator associated arginine methyltransferase 1)
- H2AX (H2A.X variant histone)
- CUX1 (cut like homeobox 1)
- HGS (hepatocyte growth factor-regulated tyrosine kinase substrate)
- SERBP1 (SERPINE1 mRNA binding protein 1)
- AGO1 (argonaute RISC component 1)
- TADA2A (transcriptional adaptor 2A)
- NCOA6 (nuclear receptor coactivator 6)
- CCNB1 (cyclin B1)
- STAT2 (signal transducer and activator of transcription 2)
- VHL (von Hippel-Lindau tumor suppressor)
- SMARCAD1 (SNF2 related chromatin remodeling ATPase with DExD box 1)
- EWSR1 (EWS RNA binding protein 1)
- PA2G4 (proliferation-associated 2G4)
- STAT6 (signal transducer and activator of transcription 6)
- GATA4 (GATA binding protein 4)
- KAT2B (lysine acetyltransferase 2B)
- RNF185 (ring finger protein 185)
- AR (androgen receptor)
- CHAF1A (chromatin assembly factor 1 subunit A)
- PSMD11 (proteasome 26S subunit, non-ATPase 11)
- CHUK (component of inhibitor of nuclear factor kappa B kinase complex)
- RPL26L1 (ribosomal protein L26 like 1)
- RANBP2 (RAN binding protein 2)
- NR3C1 (nuclear receptor subfamily 3 group C member 1)
- IKBKG (inhibitor of nuclear factor kappa B kinase regulatory subunit gamma)
- SMARCC1 (SWI/SNF related BAF chromatin remodeling complex subunit C1)
- PLCG1 (phospholipase C gamma 1)
- RBBP7 (RB binding protein 7, chromatin remodeling factor)
- LIG4 (DNA ligase 4)
- RUNX1 (RUNX family transcription factor 1)
- NR4A1 (nuclear receptor subfamily 4 group A member 1)
- PPARGC1A (PPARG coactivator 1 alpha)
- HDAC1 (histone deacetylase 1)
- TNFAIP3 (TNF alpha induced protein 3)
- ATXN7 (ataxin 7)
- ACD (ACD shelterin complex subunit and telomerase recruitment factor)
- PRKRA (protein activator of interferon induced protein kinase EIF2AK2)
- MCM2 (minichromosome maintenance complex component 2)
- HDAC2 (histone deacetylase 2)
- PARP1 (poly(ADP-ribose) polymerase 1)
- ABL1 (ABL proto-oncogene 1, non-receptor tyrosine kinase)
- NCOA3 (nuclear receptor coactivator 3)
- CDK8 (cyclin dependent kinase 8)
- TPT1P8 (TPT1 pseudogene 8)
- NIPSNAP3A (nipsnap homolog 3A)
- MED1 (mediator complex subunit 1)
- XRCC6 (X-ray repair cross complementing 6)
- CBX8 (chromobox 8)
- SMARCA4 (SWI/SNF related BAF chromatin remodeling complex subunit ATPase 4)
- XRCC5 (X-ray repair cross complementing 5)
- VDR (vitamin D receptor)
- CDKN1A (cyclin dependent kinase inhibitor 1A)
- CDK4 (cyclin dependent kinase 4)
- TMPO (thymopoietin)
- SENP3 (SUMO specific peptidase 3)
- DHX9 (DExH-box helicase 9)
- TPT1 (tumor protein, translationally-controlled 1)
- JUN (Jun proto-oncogene, AP-1 transcription factor subunit)
- UBC (ubiquitin C)
- RPL26 (ribosomal protein L26)
- PDK1 (pyruvate dehydrogenase kinase 1)
- MDM4 (MDM4 regulator of p53)
- ZBTB7A (zinc finger and BTB domain containing 7A)
- CHD4 (chromodomain helicase DNA binding protein 4)
- FOXO3 (forkhead box O3)
- RBBP4 (RB binding protein 4, chromatin remodeling factor)
- PRKN (parkin RBR E3 ubiquitin protein ligase)
- RNF146 (ring finger protein 146)
- EID1 (EP300 interacting inhibitor of differentiation 1)
- CCND1 (cyclin D1)
- PELP1 (proline, glutamate and leucine rich protein 1)
- MECP2 (methyl-CpG binding protein 2)
- ESR1 (estrogen receptor 1)
- BAG1 (BAG cochaperone 1)
- KAT6A (lysine acetyltransferase 6A)
- TOP2B (DNA topoisomerase II beta)
- ATF3 (activating transcription factor 3)
- MEF2D (myocyte enhancer factor 2D)
- PTPRO (protein tyrosine phosphatase receptor type O)
- TDG (thymine DNA glycosylase)
- CALM1 (calmodulin 1)
- EEF1A1 (eukaryotic translation elongation factor 1 alpha 1)

Study: PMC3669416
